# Negative affectivity

Organism: Homo sapiens
Source: DisGeNET, all sources
Class: Mental or Behavioral Dysfunction

Score below 0.1, mostly text-mined (17):
- SLC6A4 (solute carrier family 6 member 4)
- MTA2 (metastasis associated 1 family member 2)
- AMY1A (amylase alpha 1A)
- AMY1B (amylase alpha 1B)
- AMY1C (amylase alpha 1C)
- APP (amyloid beta precursor protein)
- BDNF (brain derived neurotrophic factor)
- NR3C1 (nuclear receptor subfamily 3 group C member 1)
- HTR1A (5-hydroxytryptamine receptor 1A)
- MTR (5-methyltetrahydrofolate-homocysteine methyltransferase)
- OXTR (oxytocin receptor)
- PTGS1 (prostaglandin-endoperoxide synthase 1)
- SCN1A (sodium voltage-gated channel alpha subunit 1)
- MPDZ (multiple PDZ domain crumbs cell polarity complex component)
- ACE2 (angiotensin converting enzyme 2)
- PSS (Potocki-Shaffer syndrome)
- STIN2-VNTR

UMLS: C4531100
